# Aortic Valve Disease 1

Organism: Homo sapiens
Source: DisGeNET, all sources
Class: Disease or Syndrome

Score 0.3 or more (4):
NOTCH1, SMAD6, NKX2-5, GATA5

Score 0.1 to 0.3 (2):
- ENPP1 (ectonucleotide pyrophosphatase/phosphodiesterase 1)
- ROBO4 (roundabout guidance receptor 4)

UMLS: C3887892
